Organism: Danio rerio
Source: Alliance of Genome Resources disease annotations
Evidence codes: IEA electronic annotation

Associated genes (9):
- hnrnpa1b (heterogeneous nuclear ribonucleoprotein A1b): implicated via orthology, IEA based on HNRNPA1 (Hsa), Hrb98DE (Dme)
- tnfb (tumor necrosis factor b (TNF superfamily, member 2)): marker via orthology, IEA based on TNF (Hsa)
- vcp (valosin containing protein): implicated via orthology, IEA based on CDC48 (Sce), TER94 (Dme), VCP (Hsa), Vcp (Mmu)
- hnrnpa3 (heterogeneous nuclear ribonucleoprotein A3): implicated via orthology, IEA based on Hrb98DE (Dme)
- zgc:136908 (zgc:136908): implicated via orthology, IEA based on CDC48 (Sce), TER94 (Dme)
- egf (epidermal growth factor): marker via orthology, IEA based on EGF (Hsa)
- tnfa (tumor necrosis factor a (TNF superfamily, member 2)): marker via orthology, IEA based on TNF (Hsa)
- hnrnpa1a (heterogeneous nuclear ribonucleoprotein A1a): implicated via orthology, IEA based on HNRNPA1 (Hsa), Hrb98DE (Dme)
- psmc5 (proteasome 26S subunit, ATPase 5): implicated via orthology, IEA based on RPT6 (Sce)

Further genes annotated to more specific terms (6):
hnrnpaba, anxa11a, anxa11b, msi2a, msi2b, msi1b

Disease: inclusion body myopathy with Paget disease of bone and frontotemporal dementia
A syndrome that is characterized by progressive proximal muscle weakness, steolytic bone lesions consistent with Paget disease, and frontotemporal dementia and has material basis in mutation in the valosin containing protein.
Identifier: DOID:0050881
Synonyms: IBMPFD; INCLUSION BODY MYOPATHY WITH EARLY-ONSET PAGET DISEASE AND FRONTOTEMPORAL DEMENTIA; inclusion body myopathy with early-onset Paget disease of bone and-or frontotemporal dementia; inclusion body myopathy with Paget's disease of bone and frontotemporal dementia; Inclusion Body Myopathy with Paget Disease of Bone and-or Frontotemporal Dementia; Lower Motor Neuron Degeneration With Paget-Like Bone Disease
Parent terms: is a limb-girdle muscular dystrophy; is a syndrome; is a inclusion body myositis; is a Paget disease of bone; is a frontotemporal dementia
Child terms with annotated genes: inclusion body myopathy and brain white matter abnormalities (2); inclusion body myopathy with early-onset Paget disease of bone with or without frontotemporal dementia 1 (2); inclusion body myopathy with early-onset Paget disease of bone with or without frontotemporal dementia 3 (6)
